Organism: Rattus norvegicus
Source: Rat Genome Database disease ontology annotations
Evidence codes: ISO sequence orthology

Genes annotated directly (1):
- Atp6v1b2 (ATPase H+ transporting V1 subunit B2): ISO from OMIM; ISO from ClinVar PMID:24913193

Disease: Zimmermann-Laband Syndrome 2
Identifier: DOID:9008174
Synonyms: ATP6V1B2 RELATED NEURODEVELOPMENTAL DISORDER; ZIMMERMANN-LABAND SYNDROME WITH EPILEPTIC ENCEPHALOPATHY; ZLS2
Parent terms: is a Zimmerman Laband Syndrome
